Organism: Danio rerio
Source: Gene Ontology annotations
Aspect: molecular function
Evidence codes: ISS sequence or structural similarity

Genes annotated directly (1):
- ada2a: enables, ISS

Further genes annotated to more specific terms (2):
p2ry2.3, p2ry1

GO term: adenosine receptor binding
Binding to an adenosine receptor.
Identifier: GO:0031685
Parent terms: is a G protein-coupled receptor binding
Child terms with annotated genes: A1 adenosine receptor binding (2)
